Organism: Homo sapiens
Source: miEAA, NPInter mature

microRNAs (1):
- hsa-miR-29a-5p

microRNA set: circRNA-MYLK
